GO term: UMP biosynthetic process
Species: Drosophila melanogaster
Database: Gene Ontology annotations
Description: The chemical reactions and pathways resulting in the formation of UMP, uridine monophosphate.
Identifier: GO:0006222
Synonyms: UMP anabolism; UMP biosynthesis; UMP formation; UMP synthesis
Parent terms: is a pyrimidine ribonucleoside monophosphate biosynthetic process; is a pyrimidine ribonucleotide biosynthetic process; is a UMP metabolic process
Child terms with annotated genes: 'de novo' UMP biosynthetic process (4); UMP salvage (3)
Aspect: biological process
Evidence codes: IBA biological aspect of ancestor; IEA electronic annotation

Genes annotated directly (3):
- dnk (deoxyribonucleoside kinase): involved in, IEA
- l(2)k01209 (lethal (2) k01209): involved in, IEA
- r-l (rudimentary-like): involved in, IBA

Further genes annotated to more specific terms (5):
- Dhod (Dihydroorotate dehydrogenase)
- r (rudimentary)
- su(r) (suppressor of rudimentary)
- Uck (Uridine-cytidine kinase)
- CG3788 (uncharacterized protein)
